Organism: Homo sapiens
Source: miEAA, miRPathDB GO Biological process mature

microRNAs (4):
hsa-miR-432-5p hsa-miR-6885-5p hsa-miR-328-5p hsa-let-7c-5p

microRNA set: radial glia guided migration of Purkinje cell
